muscle tissue disease
Danio rerio, Alliance of Genome Resources disease annotations

A muscular disease located in the muscle tissue.

Identifier: DOID:66
Synonyms: muscle tissue disorder
Parent terms: is a muscular disease
Child terms with annotated genes: distal arthrogryposis (35); 3-methylcrotonyl-CoA carboxylase deficiency (2); sinoatrial node disease (16); myostatin-related muscle hypertrophy (2); myopathy (584); malignant hyperthermia (13); Muscle Tissue Neoplasms (138); atrophic muscular disease (9); gas gangrene (2); toxocariasis (1)
Further genes annotated only to more specific terms: 738
Evidence codes: TAS traceable author statement

Associated genes (1):
- lmna (lamin A): implicated, TAS (ot300) PMID:34599606
